Organism: Mus musculus
Source: miEAA, miRWalk GO mature

microRNAs (49):
mmu-miR-137-3p, mmu-miR-24-3p, mmu-miR-181a-5p, mmu-miR-133a-3p, mmu-miR-709, mmu-let-7b-5p, mmu-miR-205-5p, mmu-miR-16-5p, mmu-miR-425-5p, mmu-miR-223-3p, mmu-miR-449a-5p, mmu-miR-451a, mmu-miR-146a-5p, mmu-miR-15a-5p, mmu-miR-206-3p, mmu-miR-133a-5p, mmu-miR-128-3p, mmu-miR-541-5p, mmu-miR-9-5p, mmu-miR-149-5p, mmu-let-7b, mmu-miR-26a-5p, mmu-miR-340-5p, mmu-miR-34a-5p, mmu-miR-297a-5p,
mmu-miR-17-5p, mmu-miR-30e-5p, mmu-miR-200a-3p, mmu-miR-155-5p, mmu-miR-136-5p, mmu-miR-124-3p, mmu-miR-190a-5p, mmu-miR-122-5p, mmu-miR-301b-3p, mmu-miR-375-3p, mmu-miR-195a-5p, mmu-miR-328-3p, mmu-miR-103-3p, mmu-miR-324-3p, mmu-miR-34b-5p, mmu-miR-135a-5p, mmu-miR-20a-5p, mmu-miR-7b-5p, mmu-miR-298-5p, mmu-miR-362-5p, mmu-miR-503-5p, mmu-let-7c-5p, mmu-miR-19b-3p, mmu-miR-758-3p

microRNA set: GO0030424 axon
